Organism: Homo sapiens
Source: CellMarker 2.0
Tissue: Rectum
Condition: normal

Marker genes (2):
- ID2 (inhibitor of DNA binding 2): experiment (PMID 33359089)
- CXCL2 (C-X-C motif chemokine ligand 2): experiment (PMID 33359089)

Cell type: Innate lymphoid cell, Rectum
Cell Ontology: CL:0001065
Papers: Single-Cell Transcriptional Survey of Ileal-Anal Pouch Immune Cells From Ulcerative Colitis Patients. Gastroenterology 2020 (PMID 33359089)
